Organism: Homo sapiens
Source: ChEA3 tissue library, hematopoietic
Content: genes co-expressed with the factor in samples of this tissue

Co-expressed genes (300):
NFE2L3P1, C2orf69P3, SCNN1D, RP11-197B12.1, ARL2BPP10, ANO6, CTC-250P20.2, NIPAL2, RP11-466G12.2, AC093850.1, AC083822.2, RP11-21C4.4, UHRF2P1, CTA-292E10.7, CES5AP1, KCNK18, RP11-629O1.4, WI2-2334D6.1, EPGN, HSFY3P, MRPL35P2, KLF12, GTF2A1, CXCL11, FAM90A26,
RP11-631M6.3, CFH, CXCL10, RP5-1174J21.2, ZBTB6, AC007919.18, COX6B1P1, CNOT7, ASB13, PGLYRP4, RP11-200A13.3, OR2G1P, WBP2P1, FAM90A11, RP11-505O17.1, RP11-157E21.2, GFOD3P, RP5-866L20.2, ARSLP1, RP11-123M21.2, SLC44A3, SLC20A2, SMG1P2, BLOC1S2P1, ADAMTS8,
FDFT1, TPT1P5, RP11-179D22.1, SLC27A2, CH17-262O2.2, LRRC63, FREM1, FBXO41, AASS, KCND1, KCTD3, NKX6-3, MPHOSPH9, YBX1P8, ZNF664, ZBTB25, CENPVL3, C11orf65, LRRC26, NMRAL1, TSLIG3B, RP11-268I9.1, CDK5R1, RARRES2P11, HMGCS1,
MAPRE3, RP11-126O22.9, LINS1, RP11-397J20.1, RP11-126O22.8, RP11-126O22.11, NPIPB11, PANK3, COL4A3, RP11-481A20.8, AQP7P4, RP11-126O22.10, HIRA, USP24, AL590762.6, DNTTIP1, TDRD3, RXFP1, RPL17P41, RP11-1112G13.3, TMIE, DNAJA1, OR5AS1, ATP5F1AP1, RP11-126O22.6,
ZNRF3, CDC25A, AC125238.3, ACAT2, RPS29P22, CTC-507E2.2, TM4SF19-DYNLT2B, RP11-126O22.5, TPM3P1, LRRN4, KHDRBS1, PINX1, IQCK, RPS3AP53, RPL12P37, TXNDC5, DDX21, DHCR24, RP11-665E10.1, AVPR1B, RP11-30L15.4, RP11-460N20.3, PPP1R12BP2, C22orf15, CTD-2547E10.6,
RP11-345J4.1, RP11-562I5.2, ZNF488, HMGB1P31, AC005077.8, HMGB3P22, MIMS1, AK3P3, MTND6P5, RP1-209B5.2, IGLV3-7, GNPNAT1, RP11-462B18.3, AMIGO1, CHRNA10, WDR38, RP11-508N22.9, FDPS, KLF7P1, RP11-382A20.1, MINAR1, OR2L13, FAM228A, TNFSF10, NDUFB4P11,
FOXI1, MTMR4, NXPH2, ZNF449, PLA2G3, ZZZ3, RPS2P52, MRFAP1L1, RP11-413E1.2, HMGCR, RP11-161N3.3, PAICS, RP11-452D2.1, FKBP4P1, RP11-216L13.17, CANX, RHEBP3, NBPF26, TBC1D12, AC090958.1, NPM1, SLC39A8, SSRP1, RP11-126O22.2, UBXN2B,
AQP8, TTC5, FUBP3, PLXNC1, HNRNPA1P50, RP11-116K4.1, TNS3, CYP3A7, ATP2C1, CTD-2207O23.12, RP11-126O22.7, RPL23AP62, LAPTM4B, BIRC6, PDHA2, FADS2, UBE2Q2P10, TRIM24, LSS, ATG9B, AC083875.2, METTL1, UPK2, RP11-480G7.2, RP11-128A6.3,
RPL7AP31, SMG1P5, RP1-128O3.5, CDK8, PABIR1, RP11-313J2.1, FANCE, HIF1AN, USP32P2, PHTF1, ASB10, UNG, STON2, AC006116.22, SLC7A1, RP11-122L4.2, AC012066.1, RP11-136B18.1, MIPEP, PRKG2, SLC29A1, ZNF736P8Y, PSMD2, ZNF808, ZNF514,
MACF1, RIMOC1, CD99P1, RRS1, AC093063.2, DHCR7, ITGB7, BNIP3P5, RP11-346C16.6, RP11-3K24.3, RP11-126O22.1, GHC-210E9.2, NUCLEOLIN, MAP2K4P1, UBE2QL1, SLC35G2, RP11-490D19.8, INSIG1, GNPTAB, YBX1P3, CAPN6, MCM6, RP11-126O22.4, TUBA1B, CR848007.5,
ZNF148, YWHAG, EIF4B, TMEM97, HNRNPA1P34, MTND4P2, EEF1DP3, PCP4, FADS1, PDE8B, UGT2B17, AC024937.2, MTHFD1L, HUWE1, HMGN1P26, CDK7P1, OR1C1, FRYL, AL133244.1, MCM2, MTCO3P8, HNRNPA2B1, UBE3A, NANOGP4, CR769776.3,
RP11-801G16.2, CTD-2272G21.2, RP11-467L19.8, RP11-603K19.1, RP11-508N22.11, MAL2, AC007325.3, AC023491.1, IGBP1P3, RP4-669P10.19, CBX2, ZNF469, FBXW2, EIF1P4, NAA25, PGBD3, FKBP4, LRBA, MTND4LP2, ZNF587, C5orf63, LARP4B, SLC2A9, PCNA, CIAPIN1P

Transcription factor: NFE2L3 (NFE2 like bZIP transcription factor 3)
